Organism: Homo sapiens
Source: miEAA, NPInter mature

microRNAs (32):
- hsa-miR-1290
- hsa-miR-135a-5p
- hsa-miR-1246
- hsa-miR-135b-3p
- hsa-miR-545-3p
- hsa-miR-217-5p
- hsa-miR-409-5p
- hsa-miR-3149
- hsa-miR-19a-3p
- hsa-miR-3129-5p
- hsa-miR-19b-2-5p
- hsa-miR-582-3p
- hsa-miR-431-3p
- hsa-miR-454-3p
- hsa-miR-487a-3p
- hsa-miR-138-2-3p
- hsa-miR-4282
- hsa-miR-3171
- hsa-miR-4288
- hsa-miR-409-3p
- hsa-miR-199a-5p
- hsa-miR-223-3p
- hsa-miR-199b-5p
- hsa-miR-182-3p
- hsa-miR-432-3p
- hsa-miR-485-3p
- hsa-miR-19b-1-5p
- hsa-miR-154-3p
- hsa-miR-9-5p
- hsa-miR-539-3p
- hsa-miR-508-3p
- hsa-miR-3136-5p

microRNA set: RBBP9
